Organism: Caenorhabditis elegans
Source: WormEnrichr library GO Biological Process GeneRIF Predicted zscore
Set type: genes predicted for the term from their co-expression with genes already linked to it

Genes (200):
swsn-3, sel-11, hmp-1, ztf-8, F59E12.9, wrm-1, egrh-3, cebp-2, pos-1, K09E3.7, unc-84, unc-71, unc-59, nra-3, Y42H9AR.4, R04E5.8, num-1, cnt-2, T11G6.5, lag-1, unc-50, Y54G11A.9, ani-1, apx-1, pbrm-1,
gls-1, fbxc-40, rsa-2, hrpr-1, jmjd-2, flcn-1, gld-3, swsn-1, C50B6.3, pqn-21, F33E2.5, mrg-1, tag-266, hrpa-1, C05D9.7, bed-2, tres-1, dpy-27, let-711, bet-1, puf-5, nuaf-6, baz-2, lin-26, aho-3,
lin-54, cbp-1, tol-1, mes-4, mom-5, cdc-14, daf-1, mig-22, mbk-2, sam-10, atg-18, F31A3.5, oma-2, spk-1, gsp-2, jhdm-1, egl-27, scc-3, swsn-7, Y48G1C.8, meg-2, unc-61, tpxl-1, mei-1, M01B12.4,
grld-1, ZK484.3, Y48G1C.12, cyk-4, unc-40, cnk-1, sel-5, let-607, dpff-1, asd-1, Y49A10A.2, vab-1, M01E5.3, ZK829.9, C16H3.3, epc-1, sup-17, epn-1, F36D4.5, csk-1, cam-1, rbm-26, cash-1, C50F2.2, eya-1,
C56E6.2, fsn-1, nfyb-1, sao-1, F12A10.8, Y37E11AM.2, wnk-1, C02F12.8, exc-4, F53H1.4, ceh-38, gei-4, igcm-3, swsn-4, mel-11, rnp-1, nova-1, ZC53.1, panl-3, zfp-1, nrd-1, mex-5, Y17G7B.18, npp-7, lsy-12,
lat-1, pdzd-8, pig-1, gck-2, kin-19, sur-2, tbc-20, ccr-4, Y105E8A.14, spe-39, lin-36, pqn-59, pqn-20, pygo-1, lin-66, mex-1, zipt-11, sam-4, daf-18, afd-1, xpo-1, K04G7.1, top-1, pis-1, K10C3.4,
nosr-1, C33A11.2, C06A5.3, spat-3, let-526, kin-4, gld-4, hmg-1.1, samp-1, rbr-2, hmp-2, T23F11.4, W09G3.6, pup-2, htz-1, sto-1, T09B4.5, tmem-39, ing-3, ccz-1, tcl-2, cpsf-4, set-14, sumv-1, mex-6,
noca-1, tam-1, pab-2, cks-1, wdr-20, spn-4, meg-1, par-3, sqv-5, pal-1, lsy-22, picc-1, hmr-1, C50E3.5, nhr-20, wee-1.3, maco-1, let-418, F13C5.2, puf-6, ekl-4, hsf-1, ceh-58, mtm-3, cdc-25.2

Gene list: positive regulation of translation (GO:0045727)
